Organism: Homo sapiens
Source: CellMarker 2.0
Tissue: Rectum
Condition: normal

Marker genes (2):
- TOX2 (TOX high mobility group box family member 2): experiment (PMID 33359089)
- ICA1 (islet cell autoantigen 1): experiment (PMID 33359089)

Cell type: T follicular helper(Tfh) cell, Rectum
Cell Ontology: CL:0002038
Papers: Single-Cell Transcriptional Survey of Ileal-Anal Pouch Immune Cells From Ulcerative Colitis Patients. Gastroenterology 2020 (PMID 33359089)
